GO term: positive regulation of heme biosynthetic process
Species: Rattus norvegicus
Database: Gene Ontology annotations
Description: Any process that activates or increases the frequency, rate or extent of the chemical reactions and pathways resulting in the formation of heme.
Identifier: GO:0070455
Synonyms: positive regulation of haem biosynthetic process; positive regulation of heme anabolism; positive regulation of heme biosynthesis; positive regulation of heme formation; positive regulation of heme synthesis; up regulation of heme biosynthetic process
Parent terms: is a regulation of heme biosynthetic process; is a positive regulation of tetrapyrrole biosynthetic process
Regulates: positively regulates heme biosynthetic process
Aspect: biological process
Evidence codes: IEA electronic annotation; ISO sequence orthology; ISS sequence or structural similarity

Genes annotated directly (3):
- Abcb7 (ATP binding cassette subfamily B member 7): involved in, ISS; ISO
- Mims2 (mitochondrial inner membrane scaffold 2): involved in, ISO
- Slc6a9 (solute carrier family 6 member 9): involved in, IEA; ISO
